Organism: Mus musculus
Source: DIANA-TarBase v9

Targets supported by HITS-CLIP (10):
- Gtf2i (general transcription factor II I)
- Sell (selectin, lymphocyte)
- Rpl6 (ribosomal protein L6)
- Usp25 (ubiquitin specific peptidase 25)
- H4c16 (H4 histone 16)
- Iqgap2 (IQ motif containing GTPase activating protein 2)
- Bcl11b (B cell leukemia/lymphoma 11B)
- Cdkn1b (cyclin dependent kinase inhibitor 1B)
- Cdc26 (cell division cycle 26)
- Ttc7 (tetratricopeptide repeat domain 7)

microRNA: mmu-miR-6935-3p
